Organism: Mus musculus
Source: MSigDB 2026.2.Mm, GO biological process

Members (44):
- Postn (periostin, osteoblast specific factor)
- Selenon (selenoprotein N)
- Prkn (parkin RBR E3 ubiquitin protein ligase)
- Fn1 (fibronectin 1)
- Col6a1 (collagen, type VI, alpha 1)
- Srl (sarcalumenin)
- Herc1 (HECT and RLD domain containing E3 ubiquitin protein ligase family member 1)
- Mir21a (microRNA 21a)
- Itga5 (integrin alpha 5 (fibronectin receptor alpha))
- Mb (myoglobin)
- Myh2 (myosin, heavy polypeptide 2, skeletal muscle, adult)
- Mir709 (microRNA 709)
- Slc7a5 (solute carrier family 7 (cationic amino acid transporter, y+ system), member 5)
- Mstn (myostatin)
- Metrnl (meteorin, glial cell differentiation regulator-like)
- Lncbate10 (brown adipose tissue enriched long noncoding RNA 10)
- Prkaa2 (protein kinase, AMP-activated, alpha 2 catalytic subunit)
- Perm1 (PPARGC1 and ESRR induced regulator, muscle 1)
- Dag1 (dystroglycan 1)
- Fndc5 (fibronectin type III domain containing 5)
- Ryr2 (ryanodine receptor 2, cardiac)
- Adsl (adenylosuccinate lyase)
- Capn3 (calpain 3)
- Atp5f1a (ATP synthase F1 subunit alpha)
- Tns2 (tensin 2)
- Itga2 (integrin alpha 2)
- Mir762 (microRNA 762)
- Mir705 (microRNA 705)
- Il10ra (interleukin 10 receptor, alpha)
- Itgb1 (integrin beta 1 (fibronectin receptor beta))
- Tomm20 (translocase of outer mitochondrial membrane 20)
- Hif1a (hypoxia inducible factor 1, alpha subunit)
- Ppargc1a (peroxisome proliferative activated receptor, gamma, coactivator 1 alpha)
- Akt1 (Akt serine/threonine kinase 1)
- Mir680-3 (microRNA 680-3)
- Il10 (interleukin 10)
- Abcg5 (ATP binding cassette subfamily G member 5)
- Myog (myogenin)
- Mir680-1 (microRNA 680-1)
- Agt (angiotensinogen)
- Mir680-2 (microRNA 680-2)
- Prkag3 (protein kinase, AMP-activated, gamma 3 non-catalytic subunit)
- Myh4 (myosin, heavy polypeptide 4, skeletal muscle)
- Slc38a2 (solute carrier family 38, member 2)

Gene set: GOBP_RESPONSE_TO_MUSCLE_ACTIVITY
response to muscle activity
Exact source: GO:0014850
